# sprouting angiogenesis

Organism: Danio rerio
Source: ZFIN single-gene phenotypes, by affected structure or process
Aspect: biological process

The extension of new blood vessels from existing vessels into avascular tissues, this process includes the specialization of endothelial cells into leading tip and stalk cells, proliferation and migration of the endothelial cells and cell adhesion resulting in angiogenic sprout fusion or lumen formation.

Genes whose perturbation gives this phenotype (77):
- sema3e (sema domain, immunoglobulin domain (Ig), short basic domain, secreted, (semaphorin) 3E): (delayed) la116Tg + MO2-sema3e ZDB-PUB-090511-17; (delayed) la116Tg + MO1-sema3e ZDB-PUB-090511-17
- metap2b (methionyl aminopeptidase 2b): (disrupted) y1Tg + MO1-metap2b ZDB-PUB-111011-5
- tnfrsf1b (tumor necrosis factor receptor superfamily, member 1B): (disrupted) sd2Tg; y1Tg + MO2-tnfrsf1b ZDB-PUB-120909-5
- flt1 (fms related receptor tyrosine kinase 1): (disrupted) y1Tg + MO3-flt1 ZDB-PUB-110518-42
- rasip1 (Ras interacting protein 1): (delayed) s843Tg + MO1-rasip1 + MO4-tp53 ZDB-PUB-130807-5
- bmpr2a (bone morphogenetic protein receptor type 2a): (disrupted) s843Tg + MO3-bmpr2a ZDB-PUB-120822-7
- rtn4a (reticulon 4a): (disrupted) WT + MO5-rtn4a ZDB-PUB-100910-26; (disrupted) WT + MO4-rtn4a ZDB-PUB-100910-26
- lmln (leishmanolysin like peptidase): (disrupted) y1Tg + MO2-lmln ZDB-PUB-130309-2
- hspa12b (heat shock protein family A (Hsp70) member 12B): (sporadic) WT + MO2-hspa12b ZDB-PUB-060921-13; (sporadic) y1Tg + MO1-hspa12b ZDB-PUB-060921-13
- notch1b (notch receptor 1b): (increased process quality) notch1b<zf2046/zf2046>; hu4624Tg; nz101Tg + MO2-notch1b ZDB-PUB-170618-20
- slc39a5 (solute carrier family 39 member 5): (delayed) cz3325Tg; is5Tg + MO1-slc39a5 ZDB-PUB-201022-4
- angpt2b (angiopoietin 2b): (disrupted) y1Tg + MO3-angpt2b ZDB-PUB-140710-15
- appb (amyloid beta precursor protein b): (decreased process quality) s843Tg + MO2-appb ZDB-PUB-120223-2
- cxxc5a (CXXC finger protein 5a): (disrupted) s843Tg + MO4-cxxc5a ZDB-PUB-131119-23
- itgb1a (integrin subunit beta 1a): (decreased occurrence) s843Tg + MO1-itgb1a ZDB-PUB-161027-4
- plk2b (polo-like kinase 2b (Drosophila)): (decreased occurrence) s896Tg + MO2-plk2b ZDB-PUB-150526-5; (decreased occurrence) s896Tg + MO3-plk2b ZDB-PUB-150526-5
- plxna1b (plexin A1b): (process quality) s843Tg + MO1-plxna1b ZDB-PUB-180223-68
- apoba (apolipoprotein Ba): (increased occurrence) y1Tg + MO1-apoba ZDB-PUB-120516-11
- egfl6 (EGF like domain multiple 6): (decreased occurrence) s843Tg + MO1-egfl6 ZDB-PUB-161027-4; (decreased occurrence) egfl6<zf774/zf774>; s843Tg ZDB-PUB-161027-4; (decreased occurrence) egfl6<zf774/zf774>; y7Tg ZDB-PUB-161027-4
- hapln1b (hyaluronan and proteoglycan link protein 1b): (arrested) zn1Tg + MO1-hapln1b ZDB-PUB-090330-6
- gtpbp1l (GTP binding protein 1, like): (decreased process quality) la116Tg + MO1-gtpbp1l ZDB-PUB-221224-8; (decreased process quality) la116Tg + MO2-gtpbp1l ZDB-PUB-221224-8
- mir17a-1 (microRNA 17a-1): (decreased occurrence) y1Tg + MO2-mir17a-1 ZDB-PUB-191130-4
- cavin2a (caveolae associated protein 2a): (process quality) y1Tg + MO1-cavin2a ZDB-PUB-170916-7; (process quality) y1Tg + MO2-cavin2a ZDB-PUB-170916-7
- vegfaa (vascular endothelial growth factor Aa): (disrupted) WT + MO3-vegfaa ZDB-PUB-091023-30; (disrupted) y1Tg + MO1-vegfaa ZDB-PUB-140710-15; (delayed) s843Tg + MO1-vegfaa ZDB-PUB-190407-5
- utp15 (UTP15 small subunit processome component): (delayed) utp15<la1908/la1908>; la116Tg ZDB-PUB-111011-36
- prok2 (prokineticin 2): (decreased occurrence) y1Tg + MO1-prok2 ZDB-PUB-180317-5; (decreased occurrence) prok2<hmr2/hmr2> ZDB-PUB-180317-5
- vhl (von Hippel-Lindau tumor suppressor): (increased occurrence) vhl<hu2081/+>; vhl<hu2117/+>; s843Tg ZDB-PUB-100330-19
- dre-mir-731 (microRNA 731): (disrupted) WT + MO1-dre-mir-731 ZDB-PUB-181127-30
- tnnt2a (troponin T type 2a (cardiac)): (process quality) WT + MO1-tnnt2a ZDB-PUB-110426-10
- dre-mir-30c (microRNA 30c): (disrupted) y1Tg + MO1-dre-mir-30c ZDB-PUB-130710-115
- mir30a (microRNA 30a): (disrupted) y1Tg + MO1-mir30a ZDB-PUB-130710-115
- bmper (BMP binding endothelial regulator): (process quality) y1Tg + MO3-bmper ZDB-PUB-130605-21
- nova2 (NOVA alternative splicing regulator 2): (premature) nova2<uq14bh/uq14bh>; y7Tg ZDB-PUB-190425-6
- piezo1 (piezo type mechanosensitive ion channel component 1 (Er blood group)): (disrupted) piezo1<ion89d>; s843Tg ZDB-PUB-200823-8
- mir30d (microRNA 30d): (disrupted) y1Tg + MO1-mir30d ZDB-PUB-130710-115
- dab2 (DAB adaptor protein 2): (disrupted) s843Tg + MO1-dab2 ZDB-PUB-120822-7
- snord118a: (disrupted) snord118a<ue501/ue501>; s843Tg ZDB-PUB-200504-2
- tnfrsf19 (tumor necrosis factor receptor superfamily, member 19): (decreased process quality) s843Tg + MO2-tnfrsf19 ZDB-PUB-120223-2
- adgrg6 (adhesion G protein-coupled receptor G6): (decreased process quality) y1Tg + MO1-adgrg6 ZDB-PUB-140914-1
- ptprbl (protein tyrosine phosphatase receptor type B, like): (disrupted) y1Tg + MO1-ptprbl ZDB-PUB-130418-14; (disrupted) y1Tg + MO2-ptprbl ZDB-PUB-130418-14
- plcg1 (phospholipase C, gamma 1): (arrested) plcg1<y18/y18>; y1Tg ZDB-PUB-110914-4; (disrupted) WT + MO3-plcg1 ZDB-PUB-091023-30
- etsrp (ETS1-related protein): (delayed) s843Tg + MO2-etsrp ZDB-PUB-190407-5
- cxcl12b (C-X-C motif chemokine ligand 12b): (process quality) cxcl12b<mu100/mu100> ZDB-PUB-110426-10; (process quality) cxcl12b<mu100>; s843Tg ZDB-PUB-110426-10
- nrxn1a (neurexin 1a): (decreased process quality) s843Tg + MO2-nrxn1a ZDB-PUB-120424-11; (decreased process quality) s843Tg + MO3-nrxn1a ZDB-PUB-120424-11
- clec14a (C-type lectin domain containing 14A): (process quality) y1Tg + MO1-clec14a ZDB-PUB-170916-7; (delayed) clec14a<ci15/ci15>; s843Tg ZDB-PUB-190407-5
- mir30e-2 (microRNA 30e-2): (disrupted) y1Tg + MO1-mir30e-2 ZDB-PUB-130710-115
- tnfrsf21 (tumor necrosis factor receptor superfamily, member 21): (decreased process quality) s843Tg + MO1-tnfrsf21 ZDB-PUB-120223-2; (decreased process quality) s843Tg + MO2-tnfrsf21 ZDB-PUB-120223-2
- foxf1 (forkhead box F1): (disrupted) y1Tg + MO1-foxf1 + MO4-tp53 ZDB-PUB-180703-5
- tek (TEK tyrosine kinase, endothelial): (disrupted) s896Tg; y7Tg + MO1-tek ZDB-PUB-140710-15; (disrupted) y1Tg + MO1-tek ZDB-PUB-140710-15
- nus1 (NUS1 dehydrodolichyl diphosphate synthase subunit): (disrupted) WT + MO3-nus1 ZDB-PUB-100910-26; (disrupted) WT + MO1-nus1 ZDB-PUB-100910-26
- s1pr1 (sphingosine-1-phosphate receptor 1): (process quality) y1Tg + MO2-s1pr1 ZDB-PUB-120907-16; (increased occurrence) y1Tg + MO2-s1pr1 ZDB-PUB-120907-16
- fmnl3 (formin like 3): (disrupted) y1Tg + MO1-fmnl3 ZDB-PUB-120127-6
- cds2 (CDP-diacylglycerol synthase (phosphatidate cytidylyltransferase) 2): (decreased occurrence) cds2<y54/y54>; y1Tg ZDB-PUB-200307-18
- dre-mir-462 (microRNA 462): (disrupted) WT + MO1-dre-mir-462 ZDB-PUB-181127-30
- cd93 (CD93 molecule): (delayed) s843Tg + MO1-cd93 ZDB-PUB-190407-5
- tm4sf1 (transmembrane 4 L six family member 1): (decreased process quality) tm4sf18<umc201/umc201> ZDB-PUB-190613-12
- prokr1a (prokineticin receptor 1a): (decreased occurrence) y1Tg + MO1-prokr1a ZDB-PUB-180317-5; (decreased occurrence) prokr1a<hmr3/hmr3> ZDB-PUB-180317-5
- dre-mir-30b (microRNA 30b): (disrupted) y1Tg + MO1-dre-mir-30b ZDB-PUB-130710-115
- hif1an (hypoxia inducible factor 1 subunit alpha inhibitor): (process quality) s843Tg + MO1-hif1an ZDB-PUB-141028-1
- plxnb2a.1 (plexin b2a, tandem duplicate 1): (delayed) la116Tg + MO2-plxnb2a.1 ZDB-PUB-090511-17; (delayed) la116Tg + MO1-plxnb2a.1 ZDB-PUB-090511-17
- gas6 (growth arrest specific 6): (process quality) zf531Tg + MO2-gas6 ZDB-PUB-140317-16; (process quality) zf531Tg + MO1-gas6 ZDB-PUB-140317-16
- ryk (receptor like tyrosine kinase): (process quality) y1Tg + MO1-ryk ZDB-PUB-170916-7; (process quality) y1Tg + MO2-ryk ZDB-PUB-170916-7
- tinagl1 (tubulointerstitial nephritis antigen-like 1): (process quality) y1Tg + MO4-tinagl1 ZDB-PUB-170916-7; (process quality) y1Tg + MO1-tinagl1 ZDB-PUB-170916-7
- kdrl (kinase insert domain receptor like): (decreased process quality) ncv31Tg; ubs4Tg; zf415Tg + MO4-kdrl ZDB-PUB-151121-2
- tbx20 (T-box transcription factor 20): (decreased occurrence) y1Tg + MO5-tbx20 ZDB-PUB-180317-5; (decreased occurrence) tbx20<hmr1/hmr1> ZDB-PUB-180317-5
- eif3i (eukaryotic translation initiation factor 3, subunit I): (process quality) eif3i<la010697Tg/la010697Tg>; la116Tg ZDB-PUB-140826-15
- rcan1a (regulator of calcineurin 1a): (disrupted) y1Tg + MO1-rcan1a ZDB-PUB-170309-2
- mttp (microsomal triglyceride transfer protein): (increased occurrence) y1Tg + MO1-mttp ZDB-PUB-120516-11; (increased occurrence) mttp<y79/y79>; y1Tg ZDB-PUB-120516-11; (increased occurrence) mttp<y79/y79> ZDB-PUB-120516-11; 1 more
- cxcr4a (C-X-C motif chemokine receptor 4a): (process quality) cxcr4a<um21/um21> ZDB-PUB-110426-10
- twsg1b (twisted gastrulation BMP signaling modulator 1b): (process quality) y1Tg + MO1-twsg1b ZDB-PUB-130605-21
- cdh5 (cadherin 5): (increased occurrence) y1Tg + MO3-cdh5 ZDB-PUB-090407-17; (increased occurrence) y1Tg + MO2-cdh5 ZDB-PUB-090407-17
- dll4 (delta like canonical Notch ligand 4): (growth quality of occurrent) y1Tg + MO4-dll4 ZDB-PUB-140502-15; (disrupted) hu5333Tg; y1Tg + MO4-dll4 ZDB-PUB-131029-2
- ackr3b (atypical chemokine receptor 3b): (disrupted) s843Tg + MO9-ackr3b ZDB-PUB-190604-15
- plxnd1 (plexin D1): (premature) plxnd1<fov01b/fov01b>; la116Tg ZDB-PUB-090511-17; (disrupted) y1Tg + MO1-plxnd1 ZDB-PUB-040709-6; (process quality) plxnd1<fov01b/+>; y1Tg ZDB-PUB-110914-4; 2 more
- nostrin (nitric oxide synthase trafficking): (disrupted) y1Tg + MO3-nostrin ZDB-PUB-120706-13
- mir125a-1 (microRNA 125a-1): (process quality) mir125a-1<ucd9/ucd9>; y1Tg ZDB-PUB-190902-3
- rnf213a (ring finger protein 213a): (process quality) rnf213a<zf1060/zf1060>; zf531Tg ZDB-PUB-160430-9; (delayed) rnf213a<zf1060/zf1060>; zf531Tg ZDB-PUB-160430-9; (process quality) y1Tg + MO3-rnf213a + MO4-rnf213a ZDB-PUB-110803-33; 1 more

Further genes annotated to more specific terms (8):
- amot (angiomotin)
- ntn1a (netrin 1a)
- mcamb (melanoma cell adhesion molecule b)
- rab13 (RAB13, member RAS oncogene family)
- zap70 (zeta chain of T cell receptor associated protein kinase 70)
- nrarpb (NOTCH regulated ankyrin repeat protein b)
- syk (spleen tyrosine kinase)
- nrarpa (NOTCH regulated ankyrin repeat protein a)

Identifier: GO:0002040
Parent terms: is a angiogenesis
Child terms with annotated genes: cell migration involved in sprouting angiogenesis (7); blood vessel endothelial cell proliferation involved in sprouting angiogenesis (5)
